pulmonary hypertension
Rattus norvegicus, Rat Genome Database disease ontology annotations

A hypertension characterized by an increase of blood pressure in the pulmonary artery, pulmonary vein or pulmonary capillaries.

Identifier: DOID:6432
Synonyms: PHT
Parent terms: is a hypertension; is a lung disease
Child terms with annotated genes: persistent fetal circulation syndrome (6); primary pulmonary hypertension (31); pulmonary venoocclusive disease (10); Pulmonary Arterial Hypertension (97); Dursun Syndrome (1); Pulmonary Edema of Mountaineers (7); HUPRA Syndrome (1); Pulmonary Hypertension, Hypoxia-Induced (22); Pulmonary Hypertension, Chronic Thromboembolic, without Deep Vein Thrombosis (1)
Evidence codes: IDA direct assay; IEP expression pattern; IMP mutant phenotype; ISO sequence orthology; ISS sequence or structural similarity

Genes annotated directly (226):
- Tnc (tenascin C): IDA PMID:15879421; ISO PMID:16782755; ISO PMID:20528622 | severity, IEP PMID:19288153
- Htr1b: ameliorates, ISO PMID:28473438
- Ece1: IMP PMID:18767389
- Ace: ISO from CTD PMID:12359135
- Tgfbr2: IEP PMID:17392319
- Il23r: ISO PMID:19918037
- Ifngr1 (interferon gamma receptor 1): ISO PMID:20808962
- Tacr2 (tachykinin receptor 2): IMP PMID:12662901
- Bmpr2<em2Sage>: IMP PMID:31462075
- Hp: ISO PMID:19023114; ISO PMID:19703762; ISO PMID:2043024 | treatment, ISO PMID:25656991
- Il6<em1Yona>: ameliorates, IMP PMID:38602915
- Trpc3: ISO PMID:15358862
- Hpgd: ISO PMID:24657469
- Hey1: ISO PMID:34739767
- Casr (calcium-sensing receptor): IEP PMID:22730443
- Mir204: ISO from CTD PMID:26224795
- F5: ISO PMID:20182352
- Hdac1: IEP PMID:22711276; ISO PMID:22711276
- Angpt2: IEP PMID:19712575
- Tlr4: ISO PMID:20205596
- Adipoq: ISO PMID:19168697
- Bdkrb2: IDA PMID:15878794
- Nox4 (NADPH oxidase 4): ISO PMID:18952568
- Ryr1: IEP PMID:24692174
- Ahr<em1Iexas>: ameliorates, IMP PMID:33836606
- Fgf2: IMP PMID:19197140; ISO PMID:19197140
- Mir21: IEP PMID:32402408
- Adh5: ISO PMID:20431245
- Tert: ISO PMID:24376652 | treatment, IEP PMID:24376652
- Bcl2: IEP PMID:18441466
- Tgfbr1: IMP PMID:18202349
- Cav1: IEP PMID:15353500; ISO PMID:17470567 | treatment, IEP PMID:23538027
- Mir125a: treatment, IDA PMID:29700287
- Egfr: ISO PMID:12896876; ISO PMID:21492463
- Hmgb1: treatment, IMP PMID:25032709
- Ednra: IDA PMID:15243299; IMP PMID:20531217; ISO PMID:18506008; 1 more
- Epo: treatment, ISO PMID:22559233
- Gja1: IEP PMID:21414209 | treatment, IEP PMID:23321332
- Tgfa (transforming growth factor alpha): ISO from CTD PMID:18424623
- Serpina1: IDA PMID:1836309; ISO PMID:17444595
- Agt: IDA PMID:21381494
- Tp53bp1: ISO PMID:24270264
- Fgfr1: IMP PMID:19197140
- Ptgs2: IMP PMID:18542928; ISO PMID:19577709
- Mmp9: IDA PMID:23087098; IEP PMID:17133179; ISO PMID:16867026; 1 more | severity, ISO PMID:18355767
- Col4a1: treatment, IEP PMID:25867313
- Id1: IDA PMID:20522807
- Atp5pf: IEP PMID:27916219 | treatment, IMP PMID:27491388
- Ccl2: IEP PMID:19087668; IEP PMID:9605182; ISO from CTD PMID:15302794
- Ca9: ISO from CTD PMID:20110409
- Eif5a: IEP PMID:38261723
- Thpol1: ISO PMID:12487786
- Uts2: IEP PMID:15042392
- Il1b: ISO PMID:20713898; ISO PMID:20808962
- Eif2ak4: ISO from CTD PMID:24292273
- Eng (endoglin): ISO PMID:20042709
- Cdkn1b: treatment, IEP PMID:22383500
- Smpd3: treatment, IMP PMID:19088082
- Esr1: ISO PMID:20081107
- Bmpr2: IEP PMID:25593290; IMP PMID:31462075; ISO from CTD PMID:11590841; 6 more | disease progression, ISO PMID:19785764 | treatment, ISO PMID:21737550
- Cx3cl1: IEP PMID:18630689; ISO PMID:19948918; ISO PMID:20869263
- Mapk3: treatment, ISO PMID:25907942
- Rela: IEP PMID:17934115; ISO PMID:30172777
- Icam1: ISO PMID:21034646
- Hdac3 (histone deacetylase 3): ISO PMID:22711276
- Ahr: IMP PMID:33836606 | ameliorates, IMP PMID:33836606
- Alox5: IDA PMID:8647941; IMP PMID:14726295; ISO from CTD PMID:14726295; 2 more | treatment, IEP PMID:31462075
- Slc8a1: ISO PMID:17192285
- Brd4: ISO from CTD PMID:26224795
- Pde5a: IMP PMID:19881228
- Il13ra1: ISO PMID:20671265; ISO PMID:20808962
- Serpine1: ISO PMID:18337154; ISO PMID:20300292 | treatment, IDA PMID:27115515
- Nos2: ISO PMID:11104748; ISO PMID:16456243; ISO PMID:16813666; 1 more | onset, IEP PMID:16113050
- Sox17 (SRY-box transcription factor 17): IEP PMID:36913491
- Ramp2: IEP PMID:17437045
- Ccl1: ISO from CTD PMID:22507635
- Slc6a4: IDA PMID:11259539; IDA PMID:19473340; IMP PMID:18074800; 3 more | onset, ISO PMID:16339917 | severity, ISO PMID:19556740
- Twist1 (twist family bHLH transcription factor 1): treatment, IEP PMID:25593290
- Il13ra2: ISO PMID:20522789
- Smad6: IEP PMID:17347486
- Abca3: ISO from CTD PMID:26780485
- Tph2: severity, ISO PMID:17675372
- Ryr3: IEP PMID:24692174
- Smad1 (SMAD family member 1): IDA PMID:18367643; IEP PMID:17347486
- Gata6: IEP PMID:19842842; ISO PMID:23583651
- Hdac4: ISO PMID:22711276
- Fbln5: ISO from CTD PMID:12189163
- Mapk1: treatment, ISO PMID:25907942
- Pde3a (phosphodiesterase 3A): IEP PMID:12466227
- Htr2b: ISO from CTD PMID:14659797
- Smad4: IEP PMID:17347486; IEP PMID:18367643
- Cd209d: ISO PMID:17107989
- Angpt1: IEP PMID:18073453
- Has1: IEP PMID:19915162
- Bmpr1b: ISO PMID:19324947
- Pgf (placental growth factor): ISO PMID:20040765; ISO PMID:20195855
- Hyal2: IEP PMID:19915162
- Mb: disease progression, IEP PMID:23142560
- Cysltr1: treatment, IMP PMID:12910720
- Atp2a2: IEP PMID:27144451 | treatment, ISO PMID:23804254
- Agtr1a: onset, ISO PMID:19332265
- Cavin1: ISS from MouseDO
- Esr2 (estrogen receptor 2): IDA PMID:21700911
- Cbln2: ISO from CTD PMID:23502781
- Vegfb: ISO PMID:12547729
- Kcnk3<em1Ang>: severity, IMP PMID:31347976
- Mfn1: IEP PMID:27422986
- Ctnnd1: treatment, IEP PMID:25593290
- Birc5 (baculoviral IAP repeat-containing 5): IEP PMID:15931388; IMP PMID:15931388
- Tgfb1: ISO PMID:19324949 | onset, ISO PMID:18496036
- Gata4: IEP PMID:21059997
- Lepr: ISO from CTD PMID:30689673
- Rhoa: IEP PMID:16322374; IEP PMID:18091588
- Cd40: treatment, IMP PMID:25998782
- Cybb: ISO PMID:18952568 | treatment, IEP PMID:18424632
- Bmpr1a (bone morphogenetic protein receptor type 1A): ISO PMID:19324947
- Smad7: IEP PMID:17347486
- Nampt: IEP PMID:28202489; ISO PMID:28202489 | susceptibility, ISO PMID:28202489
- Il13 (interleukin 13): ISO PMID:19799786; ISO PMID:21425123
- Bmpr2<em1Sage>: IMP PMID:31462075
- Kcna5: IDA PMID:20303989; ISO PMID:17267549; ISO PMID:17596340; 1 more
- Ccl5: ISO PMID:19932032
- Vcam1: IEP PMID:17934115
- Bcl2l1: treatment, IDA PMID:22559233
- Ace2: ISO from CTD PMID:31931441 | treatment, ISO PMID:25225206
- Tp53: treatment, ISO PMID:24334871
- Vim: IEP PMID:25593290
- Mif: ISO PMID:18618071
- Il4: ISO PMID:20889544
- Cdh5: IEP PMID:25593290
- Trpc6: ISO PMID:15358862
- Prkg1 (protein kinase cGMP-dependent 1): ISO from CTD PMID:21351102
- Smad9: IEP PMID:17347486
- Gba1: ISO from CTD PMID:12359135
- Ager: ISO PMID:21041689
- Nox1: IEP PMID:23706097; ISO PMID:24233492 | ameliorates, IDA PMID:24233492 | treatment, IEP PMID:27401289
- Thbd: ISO PMID:16784493
- Hdac5: IEP PMID:22711276; ISO PMID:22711276
- Slc2a4: IEP PMID:19043358
- Kcnk3: ISO from CTD PMID:30365877 | severity, IMP PMID:31347976
- Gdf2: ISO from CTD PMID:26801773
- Hyal1: IEP PMID:19915162
- Hk1: IEP PMID:25767292
- Cd86 (CD86 molecule): ISO PMID:19693657
- Vwf: ISO PMID:14507115
- Cyp2j4: ISO PMID:20118222
- Apln: ISO PMID:16263185
- Il33: ISO PMID:29921553
- Cx3cr1: IEP PMID:17182651; ISO PMID:16584113
- Il6: IDA PMID:20693255 | ameliorates, IMP PMID:38602915 | disease progression, ISO PMID:20713898
- Nfatc2: IMP PMID:17596340; ISO from CTD PMID:27522126
- Ptgis: ISO PMID:32673988 | susceptibility, IMP PMID:10359560 | treatment, IMP PMID:15684702; ISO PMID:12019369
- Alox5ap (arachidonate 5-lipoxygenase activating protein): IMP PMID:8647941; ISO PMID:9445303
- Nos3: IDA PMID:20215577; IEP PMID:20724942; IMP PMID:17065228; 7 more | susceptibility, ISO PMID:25699607 | treatment, IDA PMID:29151278
- Clu: IEP PMID:25069740
- Pdgfb: IEP PMID:21819559; IEP PMID:8447423; ISO PMID:22523431
- Hif1a: IEP PMID:16215633; IEP PMID:17213961; ISO from CTD PMID:20110409
- Notch1: ameliorates, ISO PMID:34739767
- Cd28: ISO PMID:19075187
- Arg2: ISO from CTD PMID:24951775
- Kdm5b: ISO PMID:30172777
- Tph1: ISO from CTD PMID:18506000 | severity, ISO PMID:17675372
- Epas1: IEP PMID:16215633; ISO PMID:18650473
- Ackr5: IEP PMID:12622928
- Cd209c: ISO PMID:17107989
- Cyba: IDA PMID:18424632; ISO PMID:18952568
- Ednrb: IDA PMID:15243299; IMP PMID:18091567; ISO from CTD PMID:15927975; 1 more
- Slc31a1: ISO from CTD PMID:24614111
- Csf3 (colony stimulating factor 3): ISO PMID:12524378 | treatment, ISO PMID:17186992
- Egr1 (early growth response 1): IEP PMID:20023177; IEP PMID:21924231; ISO PMID:18599502; 1 more
- Adm: ISO PMID:14718403
- Ephx2: IMP PMID:19226702
- Edn2: ISO PMID:10598486
- Nppb: IEP PMID:16936438; ISO from CTD PMID:20408845 | severity, ISO PMID:16893710
- Vip: IDA PMID:22140628
- Acvrl1: IEP PMID:17392319; ISO from CTD PMID:26540443 | disease progression, ISO PMID:20056902 | susceptibility, ISO PMID:14684682
- Top2a: IEP PMID:32886110 | disease progression, IEP PMID:38890390
- Pdia3: IEP PMID:23315792
- Stat3: severity, IDA PMID:38602915
- Lcn2: IEP PMID:25076856; ISO PMID:25076856
- Hmgcr: IMP PMID:12750068
- Vegfa: ISO PMID:30172777
- Col1a1 (collagen type I alpha 1 chain): treatment, IEP PMID:25867313
- Il1rn: ISO PMID:7946395
- Sod2: ISO from CTD PMID:20110409
- Ccn2: IEP PMID:19234054
- Tnf: ISO PMID:12391106; ISO PMID:16899829; ISO from CTD PMID:2518282; 1 more
- Dll4: ISO PMID:34739767
- Kcnma1: ISO from CTD PMID:28090300
- Ryr2: IEP PMID:22962011
- Tacr1: IMP PMID:12662901
- Trpv4: IEP PMID:22962011
- Calca: ISO from CTD PMID:1357980
- Has2: IEP PMID:19915162
- Mtor: IMP PMID:23470622
- Nppa: IDA PMID:2136863
- Cyp1a1: IEP PMID:28956952
- Il18: ISO PMID:17400729
- Ptk2: ISO PMID:16244766
- Tac1: IMP PMID:12662901
- Dohh: IEP PMID:38261723
- Tek: ISO PMID:16917117
- Crp: ISO PMID:22333502
- Cd40lg: IEP PMID:25998782; ISO from CTD PMID:15302794
- Has3: IEP PMID:19915162
- Cxcr4: treatment, IMP PMID:21294880
- Mir223: ISO PMID:26084306 | treatment, IDA PMID:26084306; IDA PMID:30507047; IEP PMID:30246291
- Mmp1: IDA PMID:23087098
- Pecam1: treatment, IDA PMID:22559233
- Hif3a: IEP PMID:16215633
- Slc1a5: ISO PMID:23794090
- Myc: treatment, IDA PMID:22306243
- Edn1: IEP PMID:20889845; ISO from CTD PMID:12391278; ISO PMID:20498147; 2 more
- Foxo1: ISO from CTD PMID:27663689
- Ptgdr: ISO PMID:31917615 | ameliorates, IDA PMID:31917615
- Mir145: IEP PMID:35369850
- Lox (lysyl oxidase): ISO from CTD PMID:24614111
- Hmox1 (heme oxygenase 1): IDA PMID:19409105; IEP PMID:14970910; ISO PMID:20957739
- Atp5f1a: treatment, IDA PMID:21396162
- Il10: disease progression, ISO PMID:20713898
- Alas1: IEP PMID:16181105
- Cdkn1a: treatment, IEP PMID:24412385; ISO PMID:24334871
- Atp7a (ATPase copper transporting alpha): ISO from CTD PMID:24614111
- Pdgfa: IEP PMID:8447423
- Il1rl1: ISO PMID:29921553
- Hdac2: ISO PMID:22711276

Shown not to apply (1):
- Slc6a4 : no association, ISO PMID:16399993

Further genes annotated to more specific terms (108):
Abcc8, Adora2a, Ahsp, Aplnr, Atf4, Atp13a3, Axin2, Bmp7, C1qtnf7, Capns1, Cdh2, Cdk1, Commd8, Cp, Cps1, Creb1, Ctss, Ddah1, Ddah1<em1Ywxu>, Ddit3, Dhps, Dnm1l, Egln1, Egln3, Eif2ak2,
Eif2ak3, Erg, Fbln2, Fbxo32, Fgf10, Fgfr2, Fhit, Fis1, Foxf1, Fto, G6pc3, G6pd, Gc, Got1, Got2, Gpx3, Gucy1a1, H19, Hbb-b1, Hesx1, Hsp90aa1, Hspa1a, Hspa1b, Ifng, Igf1,
Igf1r, Il2, Impa1, Itga5, Itgam, Kcnh2, Kcnn4, Kmt2a, Map3k7, Mfn2, Mir140, Mir143, Mir17, Mir200a, Mir221, Mir23a, Mir675, Nnmt, Nog, Notch2, Notch3, Park7, Pcna, Pdcd4, Pex1,
Phf6, Phip, Pik3ca, Pparg, Pten, Ptgdr2, Ptger2, Ptgir, Ptprd, Rarb, Rfc1, RT1-Hb-ps1, Sars2, Sbds, Selenop, Slc39a12, Slc39a12<em77Tja>, Sms, Sod3, Sod3m1Mcwi, Stra6, Tbx4, Tmem63b, Tmem70, Tnfrsf12a,
Tnfsf4, Topbp1, Tpx2, Trim63, Trpc4, Trpc4<Tn(sb)Tngen>, Tyr, Vars2
